microtubule-based movement
Rattus norvegicus, Gene Ontology annotations

A microtubule-based process that results in the movement of organelles, other microtubules, or other cellular components. Examples include motor-driven movement along microtubules and movement driven by polymerization or depolymerization of microtubules.

Identifier: GO:0007018
Parent terms: is a microtubule-based process
Child terms with annotated genes: cilium movement (272); transport along microtubule (192); establishment of mitochondrion localization, microtubule-mediated (32); microtubule sliding (4); chromosome movement towards spindle pole (8); microtubule polymerization based movement (2); microtubule plus-end directed mitotic chromosome migration (1)
Aspect: biological process
Further genes annotated only to more specific terms: 416
Evidence codes: IBA biological aspect of ancestor; IEA electronic annotation; ISO sequence orthology; ISS sequence or structural similarity; TAS traceable author statement

Genes annotated directly (5):
- Actr10 (actin related protein 10): acts upstream of or within, ISO
- Bicd2 (BICD cargo adaptor 2): acts upstream of or within, ISO
- Dync1i2 (dynein cytoplasmic 1 intermediate chain 2): involved in, TAS PMID:8522607; IEA
- Dync1li1 (dynein cytoplasmic 1 light intermediate chain 1): involved in, IEA; ISS; IBA; ISO
- Dynlt2 (dynein light chain Tctex-type 2): acts upstream of or within, ISO

Genes annotated directly: involved in, IEA (46):
Kif18a, Dnah17, Kif7, Dync1i1, Dnah12, Kif1a, Kif3a, Ift81, Kif19b, Kif3b, Dnah6, Kif24, Dnhd1, Kif1b, Kif28, Kif17, Dnah2, Kif1c, Kif18b, Dnah10, Stard9, Dync1h1, Kif26b, Dnah9, Dnah14,
Dnah3, Dync2h1, Dnah7, Kifc3, Dnah8, Kif5a, Ktn1, Kif11, Kif5c, Kif5b, Kif20a, Dnah1, Kif16b, Kif4a, Kif9, Dnah11, Rabl2, Kifc2, Kif13b, Dnah5, Kif13a

Genes annotated directly: involved in, IEA; IBA (20):
Kif12, Kif20b, Dynlrb2, Kif2c, Kif3c, Kif22, Kif27, Kifc1, Dync1li2, Kif6, Kif2b, Kif14, Kif23, Cenpe, Kif21a, Kif15, Kif19, Kif21b, Kif2a, Dynlrb1

Genes annotated directly: involved in, IBA (9):
Drc5, Dynlt1, Dynlt2b, Dynlt3, Dynlt4, Dynlt5, Klc1, Klc3, Klc4

Shown not to apply (1):
- Kif26a (kinesin family member 26A): involved in, ISO
